Organism: Mus musculus
Source: singleCellBase
Tissue: Neural crest

Markers, PMID 31171666 (2):
Olig3 Foxb1

Cell type: Neural tube cells, Neural crest
Papers: Spatiotemporal structure of cell fate decisions in murine neural crest
